Set: Other specified disorders of breast
Species: Homo sapiens
Database: Enrichr library PheWeb 2019
Set type: genes mapped to variants associated with a trait
Resource: http://pheweb.sph.umich.edu/

Genes (14):
DCHS2, CALM2, MSL3, RYBP, SLC9A9, WSCD1, PBX1, MYO16, GPER1, IST1, CNTNAP5, CACNB4, CHLSN, DDX18
